Gene list: histone H3-K4 methylation
Species: Homo sapiens
Database: Harmonizome dataset GO Biological Process Annotations 2023
Description: The modification of histone H3 by addition of a methyl group to lysine at position 4 of the histone. (Gene Ontology, GO_0051568)
Link: http://amigo.geneontology.org/amigo/term/GO_0051568
Set type: biological process
Association: gene-biological process associations from curated gene annotations
Measurement: association by literature curation

Genes (27):
- ASH2L (ASH2 like, histone lysine methyltransferase complex subunit)
- BOD1 (biorientation of chromosomes in cell division 1)
- BOD1L1 (biorientation of chromosomes in cell division 1 like 1)
- CXXC1 (CXXC finger protein 1)
- DPY30 (dpy-30 histone methyltransferase complex regulatory subunit)
- HCFC1 (host cell factor C1)
- HCFC2 (host cell factor C2)
- KDM6A (lysine demethylase 6A)
- KMT2A (lysine methyltransferase 2A)
- KMT2B (lysine methyltransferase 2B)
- KMT2C (lysine methyltransferase 2C)
- KMT2D (lysine methyltransferase 2D)
- MEN1 (menin 1)
- NCOA6 (nuclear receptor coactivator 6)
- NFYA (nuclear transcription factor Y subunit alpha)
- NFYB (nuclear transcription factor Y subunit beta)
- NFYC (nuclear transcription factor Y subunit gamma)
- PAGR1 (PAXIP1 associated glutamate rich protein 1)
- PAXIP1 (PAX interacting protein 1)
- PRDM7 (PR/SET domain 7)
- RBBP5 (RB binding protein 5, histone lysine methyltransferase complex subunit)
- SETD1A (SET domain containing 1A, histone lysine methyltransferase)
- SETD1B (SET domain containing 1B, histone lysine methyltransferase)
- SKIC8 (SKI8 subunit of superkiller complex)
- WDR5 (WD repeat domain 5)
- WDR5B (WD repeat domain 5B)
- WDR82 (WD repeat domain 82)
